# PHBR

Organism: Caenorhabditis elegans
Source: Alliance of Genome Resources curated wild-type expression

Phasmid neuron, probably chemosensory

Genes expressed here (157):
- amx-1: (Nematoda Life Stage, in situ reporter) PMID:28108553
- arl-13: (Nematoda Life Stage, in situ reporter) PMID:15314642
- arl-6: (Nematoda Life Stage, in situ reporter) PMID:15314642
- arrd-4: (Nematoda Life Stage, in situ reporter) PMID:33378642; (Nematoda Life Stage, in situ reporter) PMID:15693946
- bra-1: (Nematoda Life Stage, in situ reporter) PMID:11353865
- C33A12.4: (Nematoda Life Stage, in situ reporter) PMID:15693946
- cank-26: (Nematoda Life Stage, in situ reporter) PMID:15693946
- ceh-100: (L4 larva Ce, expression assay) PMID:32814896
- ceh-13: (Nematoda Life Stage, in situ reporter) PMID:23305862
- ceh-14: (Nematoda Life Stage, in situ reporter) PMID:23608457; (Nematoda Life Stage, in situ reporter) PMID:33378642; 2 more
- ceh-21: (L4 larva Ce, in situ reporter) PMID:32814896
- ceh-23: (L4 larva Ce, expression assay) PMID:32814896
- ceh-30: (L4 larva Ce, in situ reporter) PMID:32814896
- ceh-38: (L4 larva Ce, in situ reporter) PMID:32814896
- ceh-39: (L4 larva Ce, in situ reporter) PMID:32814896
- ceh-41: (L4 larva Ce, in situ reporter) PMID:32814896
- ceh-44: (L4 larva Ce, expression assay) PMID:32814896
- ceh-48: (L4 larva Ce, in situ reporter) PMID:32814896
- ceh-58: (L4 larva Ce, expression assay) PMID:32814896
- ceh-74 (Homeobox domain-containing protein): (L4 larva Ce, in situ reporter) PMID:32814896
- ceh-79: (L4 larva Ce, in situ reporter) PMID:32814896
- ceh-82: (L4 larva Ce, in situ reporter) PMID:32814896
- ceh-88: (L4 larva Ce, in situ reporter) PMID:32814896
- ceh-89: (L4 larva Ce, expression assay) PMID:32814896
- che-2: (Nematoda Life Stage, in situ reporter) PMID:10518500
- che-3: (Nematoda Life Stage, in situ reporter) PMID:10790327
- che-7: (Nematoda Life Stage, in situ reporter) PMID:19621339
- ckr-1: (Nematoda Life Stage, in situ reporter) PMID:34766905
- clc-6: (Nematoda Life Stage, in situ reporter) PMID:15693946
- clhm-1: (Nematoda Life Stage, in situ reporter) PMID:23884934
- cnx-1: (Nematoda Life Stage, in situ reporter) PMID:16256074
- cog-1: (L4 larva Ce, in situ reporter) PMID:32814896; (Nematoda Life Stage, in situ reporter) PMID:12482710
- djr-1.2: (Nematoda Life Stage, in situ reporter) PMID:22523093
- dkf-1: (Nematoda Life Stage, in situ reporter) PMID:16613841
- dmsr-1: (Nematoda Life Stage, in situ reporter) PMID:28094002
- dop-5: (Nematoda Life Stage, in situ reporter) PMID:27984591
- dyf-11 (TRAF3-interacting protein 1): (Nematoda Life Stage, in situ reporter) PMID:15693946
- dyf-3: (Nematoda Life Stage, in situ reporter) PMID:15713455
- eat-4: (Nematoda Life Stage, in situ reporter) PMID:24243022; (Nematoda Life Stage, in situ reporter) PMID:33378642
- egl-36: (Nematoda Life Stage, in situ reporter) PMID:33688626
- egl-43: (Nematoda Life Stage, immunohistochemistry) PMID:10049362
- egl-5: (L4 larva Ce, in situ reporter) PMID:32814896; (Nematoda Life Stage, in situ reporter) PMID:35226663
- exc-7: (newly molted young adult hermaphrodite Ce, expression assay) PMID:32550450
- flp-4: (Nematoda Life Stage, in situ reporter) PMID:15236235
- flp-7 (TPMQRSSMVRF-amide 2): (Nematoda Life Stage, in situ reporter) PMID:33378642; (Nematoda Life Stage, in situ reporter) PMID:15236235
- fut-1: (Nematoda Life Stage, in situ reporter) PMID:17369288
- gcy-12: (Nematoda Life Stage, in situ reporter) PMID:26434723
- glp-1: (Nematoda Life Stage, in situ reporter) PMID:23305862
- gpa-1: (Nematoda Life Stage, in situ reporter) PMID:33378642; (Nematoda Life Stage, in situ reporter) PMID:10192394; 1 more
- gpa-13 (Guanine nucleotide-binding protein alpha-13 subunit): (Nematoda Life Stage, in situ reporter) PMID:33378642; (Nematoda Life Stage, in situ reporter) PMID:10192394
- gpa-14: (Nematoda Life Stage, in situ reporter) PMID:10192394
- gpa-15: (Nematoda Life Stage, in situ reporter) PMID:10192394
- gpa-18: (Nematoda Life Stage, in situ reporter) PMID:33378642
- gpa-2 (Guanine nucleotide-binding protein alpha-2 subunit): (Nematoda Life Stage, in situ reporter) PMID:9055081
- gpa-3: (Nematoda Life Stage, in situ reporter) PMID:9055081; (Nematoda Life Stage, in situ reporter) PMID:33378642; 1 more
- gpa-6: (Nematoda Life Stage, in situ reporter) PMID:10192394; (Nematoda Life Stage, in situ reporter) PMID:33378642; 1 more
- gpa-9 (Guanine nucleotide-binding protein alpha-9 subunit): (Nematoda Life Stage, in situ reporter) PMID:10192394
- gpc-1 (Guanine nucleotide-binding protein subunit gamma): (Nematoda Life Stage, in situ reporter) PMID:11867526; (Nematoda Life Stage, in situ reporter) PMID:33378642
- hasp-1: (Nematoda Life Stage, in situ reporter) PMID:18629017
- hlh-14: (Nematoda Life Stage, in situ reporter) PMID:14627726; (Nematoda Life Stage, in situ reporter) PMID:21698137
- ida-1: (Nematoda Life Stage, in situ reporter) PMID:11086294
- ift-81: (Nematoda Life Stage, in situ reporter) PMID:17535250
- inx-13: (Nematoda Life Stage, in situ reporter) PMID:19621339
- inx-19: (Nematoda Life Stage, in situ reporter) PMID:23093425; (Nematoda Life Stage, in situ reporter) PMID:33378642
- jbts-14: (Nematoda Life Stage, in situ reporter) PMID:15693946
- K07C11.10: (Nematoda Life Stage, in situ reporter) PMID:15693946
- kqt-3: (Nematoda Life Stage, in situ reporter) PMID:15797864
- lad-2: (Nematoda Life Stage, in situ reporter) PMID:33378642
- lin-29: (L4 larva Ce, expression assay) PMID:30599092; (adult Ce, expression assay) PMID:30599092
- lin-41: (Nematoda Life Stage, expression assay) PMID:35622497
- lite-1: (Nematoda Life Stage, in situ reporter) PMID:25640076
- mapk-15 (Mitogen-activated protein kinase 15): (Nematoda Life Stage, in situ reporter) PMID:29301909; (Nematoda Life Stage, in situ reporter) PMID:28745435
- mir-124: (Nematoda Life Stage, in situ reporter) PMID:20176573
- mks-5: (Nematoda Life Stage, in situ reporter) PMID:21689635
- myrf-1: (Nematoda Life Stage, in situ reporter) PMID:21989027
- ncr-1: (Nematoda Life Stage, in situ reporter) PMID:15509773
- ncs-1 (Neuronal calcium sensor 1): (Nematoda Life Stage, in situ reporter) PMID:11343658
- nekl-1: (Nematoda Life Stage, in situ reporter) PMID:26908619
- nlp-1: (Nematoda Life Stage, in situ reporter) PMID:10676452; (Nematoda Life Stage, in situ reporter) PMID:11717458
- nlp-58: (Nematoda Life Stage, in situ reporter) PMID:33945998
- nphp-1: (Nematoda Life Stage, in situ reporter) PMID:15693946; (Nematoda Life Stage, in situ reporter) PMID:15817158
- nphp-4: (Nematoda Life Stage, in situ reporter) PMID:15817158; (Nematoda Life Stage, in situ reporter) PMID:15693946
- npr-1: (Nematoda Life Stage, in situ reporter) PMID:12410311
- npr-5: (Nematoda Life Stage, in situ reporter) PMID:19356718
- nsy-7: (L4 larva Ce, in situ reporter) PMID:32814896
- ocr-2: (Nematoda Life Stage, in situ reporter) PMID:33378642; (Nematoda Life Stage, in situ reporter) PMID:12160748
- odr-4 (Odorant response abnormal protein 4): (Nematoda Life Stage, in situ reporter) PMID:9590179; (Nematoda Life Stage, in situ reporter) PMID:24603482
- odr-8: (Nematoda Life Stage, in situ reporter) PMID:24603482
- osm-10: (Nematoda Life Stage, immunohistochemistry) PMID:10066248; (Nematoda Life Stage, in situ reporter) PMID:33378642; 1 more
- osm-3: (Nematoda Life Stage, in situ reporter) PMID:7714894
- osm-6 (Intraflagellar transport protein 52 C-terminal domain-containing protein): (Nematoda Life Stage, in situ reporter) PMID:9475731
- osm-9: (Nematoda Life Stage, in situ reporter) PMID:9334401
- pdf-1: (Nematoda Life Stage, in situ reporter) PMID:19686386
- pdf-2: (Nematoda Life Stage, in situ reporter) PMID:19686386
- pdfr-1 (Calcitonin receptor-like protein 1): (Nematoda Life Stage, in situ reporter) PMID:18390545
- peli-1: (Nematoda Life Stage, in situ reporter) PMID:21908398
- pkc-1: (Nematoda Life Stage, immunohistochemistry) PMID:8132661
- pnc-1: (Nematoda Life Stage, in situ reporter) PMID:24753121
- qui-1: (Nematoda Life Stage, in situ reporter) PMID:14988722; (Nematoda Life Stage, expression assay) PMID:35201977
- R102.2: (Nematoda Life Stage, in situ reporter) PMID:15693946
- rgs-3: (Nematoda Life Stage, in situ reporter) PMID:17196529
- ser-3 (G-protein coupled receptors family 1 profile domain-containing protein): (Nematoda Life Stage, in situ reporter) PMID:17021164
- ser-4: (Nematoda Life Stage, RNA in situ) PMID:30150774
- sgk-1: (Nematoda Life Stage, in situ reporter) PMID:15068796
- sid-3: (Nematoda Life Stage, in situ reporter) PMID:24098140
- snai-1: (Nematoda Life Stage, in situ reporter) PMID:24098140
- sra-14: (Nematoda Life Stage, in situ reporter) PMID:29293491
- sra-39: (Nematoda Life Stage, in situ reporter) PMID:15618405
- srab-11: (Nematoda Life Stage, in situ reporter) PMID:29293491
- srab-20: (Nematoda Life Stage, in situ reporter) PMID:33378642; (Nematoda Life Stage, in situ reporter) PMID:29293491
- srab-8: (Nematoda Life Stage, in situ reporter) PMID:29293491
- srb-17: (Nematoda Life Stage, in situ reporter) PMID:29293491
- srb-6: (Nematoda Life Stage, in situ reporter) PMID:15990090; (Nematoda Life Stage, in situ reporter) PMID:7585938; 1 more
- srd-10: (Nematoda Life Stage, in situ reporter) PMID:29293491
- srd-16: (Nematoda Life Stage, in situ reporter) PMID:15620651
- sre-27 (Serpentine receptor class epsilon-27): (Nematoda Life Stage, in situ reporter) PMID:29293491
- sre-43: (Nematoda Life Stage, in situ reporter) PMID:29293491
- srh-130: (Nematoda Life Stage, in situ reporter) PMID:29293491
- srh-142: (Nematoda Life Stage, in situ reporter) PMID:29293491
- srh-18: (Nematoda Life Stage, in situ reporter) PMID:24782565
- srh-218 (Serpentine Receptor, class H): (Nematoda Life Stage, in situ reporter) PMID:29293491
- srh-270: (Nematoda Life Stage, in situ reporter) PMID:29293491
- srh-74: (Nematoda Life Stage, in situ reporter) PMID:28108553
- sri-21: (Nematoda Life Stage, in situ reporter) PMID:29293491
- sri-26: (Nematoda Life Stage, in situ reporter) PMID:29293491
- sri-5: (Nematoda Life Stage, in situ reporter) PMID:29293491
- srm-4: (Nematoda Life Stage, in situ reporter) PMID:29293491
- srp-2: (Nematoda Life Stage, in situ reporter) PMID:14739286
- srsx-28: (Nematoda Life Stage, in situ reporter) PMID:29293491
- srt-70: (Nematoda Life Stage, in situ reporter) PMID:29293491
- sru-1: (Nematoda Life Stage, in situ reporter) PMID:29293491
- sru-12 (Serpentine Receptor, class U): (Nematoda Life Stage, in situ reporter) PMID:29293491
- sru-2: (Nematoda Life Stage, in situ reporter) PMID:29293491
- sru-30 (Serpentine Receptor, class U): (Nematoda Life Stage, in situ reporter) PMID:29293491
- sru-8: (Nematoda Life Stage, in situ reporter) PMID:29293491
- srv-27: (Nematoda Life Stage, in situ reporter) PMID:29293491
- srw-145: (Nematoda Life Stage, in situ reporter) PMID:29293491
- srx-105: (Nematoda Life Stage, in situ reporter) PMID:29293491; (Nematoda Life Stage, in situ reporter) PMID:33378642
- srx-110: (Nematoda Life Stage, in situ reporter) PMID:29293491
- srx-14: (Nematoda Life Stage, in situ reporter) PMID:29293491
- srx-97 (7TM GPCR serpentine receptor class x (Srx) domain-containing protein): (Nematoda Life Stage, in situ reporter) PMID:33397797
- srxa-6: (Nematoda Life Stage, in situ reporter) PMID:29293491
- srz-1 (Serpentine Receptor, class Z): (Nematoda Life Stage, in situ reporter) PMID:29293491
- srz-45 (pseudo): (Nematoda Life Stage, in situ reporter) PMID:29293491
- str-52: (Nematoda Life Stage, in situ reporter) PMID:29293491
- str-84: (Nematoda Life Stage, in situ reporter) PMID:29293491
- str-90: (Nematoda Life Stage, in situ reporter) PMID:29293491
- sul-2 (Sulfatase N-terminal domain-containing protein): (Nematoda Life Stage, in situ reporter) PMID:33397961
- tax-6: (Nematoda Life Stage, in situ reporter) PMID:11879652
- tbb-4: (Nematoda Life Stage, in situ reporter) PMID:20421600
- trak-1: (Nematoda Life Stage, in situ reporter) PMID:18592415
- trpa-1: (Nematoda Life Stage, in situ reporter) PMID:17450139
- tub-1: (Nematoda Life Stage, in situ reporter) PMID:16054097
- unc-9: (Nematoda Life Stage, in situ reporter) PMID:19621339
- vab-15: (Nematoda Life Stage, in situ reporter) PMID:11333230
- Y55D5A.1 (Mediator complex subunit 8): (Nematoda Life Stage, in situ reporter) PMID:15693946
- zfh-2: (L4 larva Ce, expression assay) PMID:32814896

Identifier: WBbt:0005659
Parent terms: is a lumbar right ganglion neuron; is a PHB; part of phasmid right sensillum
